Set: 4-Hexylresorcinol CTD 00006098
Species: Homo sapiens
Database: Enrichr library DSigDB
Set type: genes related to a drug: targets, kinase assay hits, perturbation signatures and literature links
Resource: http://tanlab.ucdenver.edu/DSigDB/DSigDBv1.0/

Genes (15):
- NR3C1 (nuclear receptor subfamily 3 group C member 1)
- STK33 (serine/threonine kinase 33)
- CYP3A4 (cytochrome P450 family 3 subfamily A member 4)
- GSR (glutathione-disulfide reductase)
- TGM2 (transglutaminase 2)
- NFE2L2 (NFE2 like bZIP transcription factor 2)
- ESR1 (estrogen receptor 1)
- USP1 (ubiquitin specific peptidase 1)
- AR (androgen receptor)
- GFER (growth factor, augmenter of liver regeneration)
- PPARG (peroxisome proliferator activated receptor gamma)
- TDP1 (tyrosyl-DNA phosphodiesterase 1)
- SLC5A7 (solute carrier family 5 member 7)
- CYP19A1 (cytochrome P450 family 19 subfamily A member 1)
- CAT (catalase)
